Frontotemporal dementia
Homo sapiens, Enrichr library Rare Diseases GeneRIF Gene Lists

Set type: genes associated with a disease
Resource: https://www.ncbi.nlm.nih.gov/gene/about-generif

Genes (215):
SFPQ, DDX6, KIN, SOD1, PSEN2, SLC6A4, ADCYAP1, CCL8, FKBP4, PTGS2, HSPB8, ANKRD13A, NOS1, MAPT, EFHD2, STX12, ANG, MAPK8IP1, FOXP2, GNE, PRDX6, PLA2G6, PRDX1, DKK3, HSPA1A,
CHCHD10, SRSF7, SQSTM1, MT-ND1, GBA1, PCBP2, LMAN1, DCUN1D1, EQTN, WASHC5, NEFL, CCL2, HP, CAPN2, MIR659, CTSD, TUBA4A, CHMP2B, C9orf72, NEK1, REST, ASPSCR1, CDK1, PFN1, NPEPPS,
BCHE, NPLOC4, PINK1, HSPA4, DYRK1A, TYROBP, PIN1, MIR9-1, CX3CR1, NMNAT2, MATR3, CREB1, SAFB, GRN, WNT1, HLA-DRB5, CST3, ULK1, RACK1, KIF24, HTT, VCPKMT, SNCA, KLK3, NEFH,
A2M, CDK5, IFT74, TGM1, ADORA1, PLAAT4, VCP, TBK1, KLK7, AGER, UCHL1, SIGMAR1, PICALM, KDM1A, NF1, PRDX2, KPNA2, TAC1, HSP90B1, CSNK1D, NRGN, PCBP3, UNC13A, TARDBP, TIA1,
IRS1, UBAP1, SERPINA1, LEP, TMEM106B, IL1B, COMT, HSPA5, UFD1, MASP2, IL6, CAV1, SRSF4, GHRL, METTL22, STH, F2RL1, OPTN, FIG4, TREM2, LIMS1, APOC1, DCTN1, VEGFA, RAB39A,
MSI1, EGF, TAF15, HLA-DRA, RAB29, INA, MOBP, SUPT4H1, CLU, ATXN2, PRKAR1B, TNF, MIR29B2, SORL1, PENK, PSAP, DNAJB1, PRKAB1, CHRFAM7A, TTBK2, MMP9, UBQLN2, HCRT, HDAC6, MIR107,
CDK5R1, EWSR1, MAOA, USP8, HNRNPA2B1, LOC643387, TTBK1, S100B, CCNF, GAN, PTEN, GFAP, HNRNPH1, APP, HNRNPA3, SRSF11, RHOA, DNAJB6, KLK10, GSK3B, DAPK1, HNRNPA1, IQGAP1, SYVN1, RELN,
UBQLN1, IAPP, MIR29B1, SLC18A2, CTSL, RAB1A, IL4, IL1A, NGF, ARHGAP35, ADAMTS1, IL11, PSEN1, METTL21A, CHCHD2, HSPA8, RAB8A, ETS1, APOA1, KPNB1, PRDX3, SERPINF1, APOE, GRK2, SORT1,
MMP12, HSPA1B, FUS, ATXN1, YWHAQ, TOMM40, DNMT1, SP1, LRRK2, FMR1, BDNF, UBAP2, UBXN6, PRNP, SLC25A38
